Organism: Homo sapiens
Source: ChEA3 tissue library, skin
Content: genes co-expressed with the factor in samples of this tissue

Co-expressed genes (300):
OTULIN, RP11-1023L17.1, USP15, N4BP2, RESF1, AKAP9, KIAA1143, MTCO1P27, RP11-815I9.5, TAS2R13, RAB3GAP2, HMGB1P19, CYP4A22, BRWD1, PATE3, PIKFYVE, WDFY3, TRIM33, BAZ2B, CXADR, UBN2, ATF7IP, DICER1, SNRPGP9, GCC2,
SENP6, AC004920.2, RALGAPA1, SECISBP2, NOC3L, PREX2, LRBA, LNPEP, ANKRD12, MACF1, BPTF, MYCBP2, CCNT2, ZC3H6, ZNF644, RP11-640N20.1, PHF3, USP24, UBXN7, TET2, ZBTB37, PHF20L1, ITPR2, CHD7, DENND11,
BLTP1, SYNE2, ATG2B, ZMYM2, MDN1, ASH1L, MGA, FHIP1A, GAB1, CREB1, ZNF43, BTAF1, SMG1, LY6G5B, MED13, ZNF141, UBR5, UTRN, RP11-332O19.2, TNRC6C, FGD4, BRD10, HIGD1AP1, STRBP, RNPC3,
HERC1, TPTEP1, PIK3C2A, ZNF462, ZNF33B, BRAF, GOLGA2P5, VPS13A, NKTR, PGAP1, ZNF107, RPL12P20, TAOK1, SP3, CEP350, IQGAP2, ANK3, POU2F1, TARBP1, PEX1, EPB41, RP3-520B18.1, JMJD1C, PRKX, L3MBTL1,
ZNF525, BDP1, KIAA1958, CGNL1, ARFGEF1, PPM1L, ESCO1, MPV17L, AC011290.5, ELK4, ZNF286B, SESN3, ZNF507, DDX17, TCERG1, CACNB4, NUFIP2, LRRC8B, ATAD2B, SMAD4, DDI2, ZNF678, VAV3, RAPGEF5, FOXN3,
MBTD1, REL, APPL1, SHPRH, ZNF121, HLA-DPB2, HHIPL2, RP11-147I3.1, ANKHD1, KMT2C, ZNF280D, PATJ, RELCH, KRT18P31, CTAGE8, TOP2B, RABGAP1L, NHLRC2, CTDSPL2, RAB11FIP4, KB-1205A7.1, UTP20, TC2N, RFX7, PRDM10,
SMG1P1, PANK3, PDE7A, PCM1, GRK3, ADCY2, ANKRD36, SF3B1, PAXBP1, DIAPH2, CH17-39B16.1, MBNL3, DMXL1, ATF7IP2, NOTCH2NLA, EXPH5, PLXDC2, CYP27C1, MAP3K2, MARCHF1, KDM7A, RBM33, CLASP2, PURA, TIAM1,
RC3H1, SPG11, RIF1, STOX2, STRN, KTN1, TUT4, HECTD1, CENPC, CCDC88C, TIGD1, VPS13D, DENND4C, PRP4K, KCNC4, MON2, NSD1, IGSF6, CCDC186, CWF19L2, ZBTB44, VSNL1, PAIP2B, DSC1, ELF2,
ELMO1, RALGAPA2, WAPL, ZNF91, ZNF519, KDM5B, AFDN, RP11-834C11.7, PARP8, DOP1A, ZFC3H1, CCSER1, MRTFB, KDM6A, PRRC2C, U2SURP, KLF8, ATXN7, WDR33, POLR1HASP, ZNF254, TNRC6B, DENND2C, ZNF714, CTTNBP2,
BRWD3, CHD9, ZNF649, XRN1, MTX3, B4GALNT2, SCAF11, RP11-158L12.2, NCOR1, DSC3, ZNF292, GOLGA4, BMPR1A, SMG1P3, JARID2, CRYBG3, CEP192, CPSF6, AKAP11, ZNF431, N4BP2L2, FRMD4B, USP9X, TPR, RBM47,
SP1, VPS13C, GUCY2C, INTS6L, ZNF138, ARID1B, PHF14, ZNF770, NEURL1, LPAR6, ICE2, ATP11B, RUFY3, HYAL3, HLA-DOA, NCOA2, DMXL2, USF3, PIK3C2G, PTPN4, AGTPBP1, NIPBL, SLC16A10, RAB3IP, TEX9,
RASSF4, ABCA6, CHD6, MYSM1, ZNF736, DAAM1, ARL5A, NAIP, ARHGEF12, ARHGAP32, IDE, CNTNAP3, RANBP2, SMCHD1, PTBP3, FRYL, ENTPD1, SALL1, FGFR2, PNISR, MED13L, METTL8, ARAP2, QSER1, RORA

Transcription factor: ZNF33A (zinc finger protein 33A)
